Organism: Homo sapiens
Source: DisGeNET, all sources
Class: Disease or Syndrome

Score 0.3 or more (1):
C3

Score 0.1 to 0.3 (3):
DSG1, DSG3, HLA-DRB1

Score below 0.1, mostly text-mined (63):
MS4A1, KRT20, RBM45, TNF, IL6, DSC3, HLA-DPB1, HLA-DQA1, MAPK14, CTLA4, DSC1, HLA-A, HLA-DQB1, IL10, MAPK1, HT, DSG4, AGT, CD86, CHRM1, CHRNA7, COL17A1, CRK, ACE, DSC2,
DSP, CTTN, EPHB2, FCN2, HLA-C, HLA-G, IL2, IL4, IL5, CXCL8, KIR3DL2, LAIR2, MBL2, MMP9, ABCB1, PRKCA, PRKCB, SPP1, TAP2, TGFB1, TNFRSF1A, AIMP2, GRAP2, ST18, KLRG1,
AHSA1, PRPF6, PART1, RNF19A, POLDIP2, ICOS, CD207, WDR11, RNF114, PRRT2, MIR338, MIR424, MIR584

Disease: Pemphigus
UMLS: C0030807
